# acetylcholine uptake

Organism: Rattus norvegicus
Source: Gene Ontology annotations
Aspect: biological process
Evidence codes: IDA direct assay; IMP mutant phenotype; ISO sequence orthology

The directed movement of acetylcholine into a cell, typically presynaptic neurons or glial cells. Acetylcholine is a major neurotransmitter and neuromodulator both in the central and peripheral nervous systems. It also acts as a paracrine signal in various non-neural tissues.

Genes annotated directly (2):
- Slc22a4 (solute carrier family 22 member 4): involved in, IMP PMID:26724204
- Slc18a3 (solute carrier family 18 member A3): involved in, IDA PMID:8071310; ISO

Identifier: GO:0051630
Synonyms: acetylcholine import
Parent terms: is a acetylcholine transport
